Organism: Homo sapiens
Source: ChEA3 tissue library, colon
Content: genes co-expressed with the factor in samples of this tissue

Co-expressed genes (300):
TRIM28, NOC2L, BOP1, PPRC1, CCDC137, MYBBP1A, KHSRP, UBE2O, ATAD3A, POLD1, GTPBP3, NOP2, TMEM201, ATAD3B, CTU2, RNPS1, XAB2, TACC3, HGS, U2AF2, SRRT, RECQL4, PTBP1, POLRMT, RRP9,
ILF3, TCOF1, SETD1A, PHRF1, QSOX2, VARS1, DHX30, RAC3, MEN1, DHX37, KIF18B, FBXO41, CCDC124, RUVBL2, DHX34, NUP188, SLC25A22, KLHL17, PRMT1, ARHGAP39, PLK1, SPOUT1, NACC1, TYMS, STIP1,
THOP1, GPS1, RANGAP1, CDT1, GEMIN4, ALYREF, ACTR5, LRFN1, PELP1, TBCD, PUF60, KLHDC4, FARSA, CDC20, NAT9, SMPD4, SYMPK, ZNF142, TERT, CAD, ENTR1, ACD, SNRPB, POMGNT2, CHERP,
ELFN2, GAL, GRWD1, PKN3, PLEKHN1, MCM5, CILP2, UBE2S, SPINDOC, ANAPC2, SLC19A1, TGM1, CPNE7, TWNK, DNAAF5, SLC4A2, POM121C, IPO4, TP73, PKMYT1, SCRIB, CDCA5, GNB3, DNMT1, TEDC2,
RAD54L, OTX1, NAT10, BYSL, UTP4, HSP90AB1, FBRSL1, INTS1, ATXN7L2, PPAN-P2RY11, PABIR2, PLAC8L1, KPNA2, RBM14, SSRP1, INPP5E, ZC3H18, PA2G4, ZDHHC8, NELFA, PABPC4, GPAT2, LMNB2, RRP1, MAGEA2,
WNT10B, EIF5A, PPP5C, TONSL, WDR46, PMPCA, NME1, ESPL1, SGTA, FTSJ3, PFAS, TOP1MT, CPLX1, FOXD4, FBXL16, NKX2-8, GTF3C1, MSLNL, ZMYND19, DRC4, AOC2, KIFC1, KREMEN2, DNAAF3, MRTO4,
EEF1A2, PRR22, KLC2, HOXC9, PRMT5, FASN, ZNF598, TOMM40, ARHGEF19, ADGRL1, DPH2, BCL9L, SHISA8, SLX9, CNOT3, GUCA1B, FANCG, DAZAP1, ANKRD11, INCENP, WDR5, LHX2, ANKRD13B, ELAVL1, FUS,
UCN, TIMM44, AC068134.10, HCFC1, PES1, DDX11, MKI67, LARGE2, FANCA, SF1, CHAF1A, MAPK12, STMN3, GCN1, TNPO2, NSUN5, USP39, TICRR, GTF2H4, MDC1, FBL, CHD5, MCM7, SARS2, TBL3,
PYCR2, SRSF2, ERCC2, PERM1, POLR3H, LRRC14, ELAC2, CDH24, TCF3, H2AX, PTDSS2, EXOSC9, EMC8, PRRC2A, NUP85, AC026954.6, PRRT4, MRM3, NPHP4, NCAPH2, GAMT, TRAP1, LTB4R2, YRDC, TRMT1,
CTD-2318O12.1, POLR3G, PDCD11, SNRNP200, CDCA8, HNRNPL, GCAT, MTA1, TMEM221, PRPF8, LIG1, KLF16, RP11-551L14.7, MAGEA3, HNRNPM, P2RY11, CARM1, TSEN54, HNRNPA0, NOC4L, HMGA1, ASIC1, DPP7, DIRAS1, ISYNA1,
RNF208, B4GALNT1, LONP1, MRGBP, KRI1, KHSRPP1, NOL6, MYBL2, DVL1, USP5, BRD9, GTSE1, MAGEB2, TSSK5P, SAFB, DDX51, NASP, CDR2L, ZIC2, NELFB, CCT7, DPH7, CCAR2, GCSH, TNNT1,
CACTIN, HNRNPD, MTHFD1L, FOXD4L1, GIT1, EIF4G1, EXOSC4, FGFRL1, CCNF, TAF1C, SF3B2, MPP3, RPS6KA4, PSMD3, HRAS, NUCLEOLIN, DDX54, FOSL1, AC112497.1, TEDC1, NPW, CLUH, WRAP73, ASIC3, GABRD

Transcription factor: SNAPC4 (small nuclear RNA activating complex polypeptide 4)
